Organism: Homo sapiens
Source: Gene Ontology annotations
Aspect: molecular function
Evidence codes: EXP inferred from experiment; IBA biological aspect of ancestor; IDA direct assay; IEA electronic annotation; IMP mutant phenotype; ISS sequence or structural similarity; TAS traceable author statement

Genes annotated directly (2):
- SARS1 (seryl-tRNA synthetase 1): enables, EXP PMID:22353712; IDA PMID:24095058; EXP PMID:26433229; EXP PMID:28236339; 5 more
- SARS2 (seryl-tRNA synthetase 2, mitochondrial): enables, IEA; ISS; IBA; ISS PMID:10764807

GO term: serine-tRNA ligase activity
Catalysis of the reaction: ATP + L-serine + tRNA(Ser) = AMP + diphosphate + L-seryl-tRNA(Ser). Also catalyzes the formation of L-seryl-tRNA(Sec) from tRNA(Sec), the special tRNA for selenocysteine.
Identifier: GO:0004828
Synonyms: seryl-tRNA synthetase activity
Parent terms: is a aminoacyl-tRNA ligase activity
